Disease: ectopia lentis with ectopia of pupil
Species: Rattus norvegicus
Database: Rat Genome Database disease ontology annotations
Description: An eye disease characterized by displacement of the lenses and the pupils in association with other ocular anomalies that has material basis in homozygous or compound heterozygous mutation mutation in the ADAMTSL4 gene on chromosome 1q21.2.
Identifier: DOID:0111648
Synonyms: ectopia lentis et pupillae
Parent terms: is a autosomal recessive disease; is a pupil disease; is a Ectopia Lentis
Evidence codes: ISO sequence orthology

Genes annotated directly (1):
- Adamtsl4 (ADAMTS-like 4): ISO from CTD; ISO from OMIM; ISO from ClinVar PMID:20564469
